Organism: Homo sapiens
Source: LncTarD

Positively regulated targets (1):
- GSK3B (glycogen synthase kinase 3 beta): Lung adenocarcinoma, apoptosis process(+);WNT signaling pathway(+);cell proliferation(-);cell migration(-);cell invasion(-); PMID 29990868

Regulator (lncRNA or gene): LINC00222 (long independently transcribed non-coding RNA 222)
